Cell type: OB Dopa-GABA, allen brain
Species: Homo sapiens
Database: Human Reference Atlas ASCT+B tables
Located in: olfactory bulb
Organ: allen brain
References: https://doi.org/10.64898/2025.12.15.694512

Gene markers (3):
- FBN2 (fibrillin 2)
- GNG4 (G protein subunit gamma 4)
- LINC02223 (long independently transcribed non-coding RNA 2223)
